KELLY
Homo sapiens, Harmonizome dataset Sanger Dependency Map Cancer Cell Line Proteomics

cell line derived from Neuroblastoma Tumour (Cell Model Passports, SIDM01009)

Link: https://cellmodelpassports.sanger.ac.uk/passports/SIDM01009
Set type: cell line
Association: gene-cell line associations by differential expression of genes across cell lines
Measurement: protein expression by mass spectrometry

Higher abundance (100):
FTO, MAPRE3, XPR1, GTPBP8, HNRNPU, CBX1, LSAMP, PES1, SYT11, CEP44, BAZ1B, COL1A2, CMSS1, NUP50, COIL, RBM15, SUZ12, POLR2A, ATXN10, EFTUD2, POGZ, WDR12, CSNK1E, LOC646626, SAFB2,
RNF2, TRIM24, SAFB, ZC3HAV1L, GNB1, LYN, MORF4L2, NOP9, PLD3, CHAMP1, GTF3C1, ATRX, MATR3, SMC3, CEBPZ, GPRIN1, STMN2, SNX30, CDCA7, RBM4, RUFY3, SREK1, QDPR, CBX8, PRPF6,
TCF20, HIC2, GMEB2, UBTF, LIN28B, SMARCA4, MGST1, PDXP, ZNF512, CEP76, SMARCA5, CRABP2, CNTFR, TRABD, AHNAK2, MXRA8, IGF2BP1, ADNP, RRP9, RBM10, GTF2I, RBM28, UBE2O, ZNF428, MBTD1,
GLCCI1, LUC7L, GNAS, RBPJ, DHX30, PUM3, NCOR1, DBH, SMARCB1, RFK, DDX17, GRB7, FCF1, RRP1B, SMYD3, DNAJA1, SFPQ, RBM14, PODXL2, LUC7L3, TP53BP1, PITPNB, GTF3C3, NSMCE2, RRP36

Lower abundance (97):
FAHD2A, GFRA1, CTTNBP2NL, HPCAL1, ANXA11, CLCN6, IFT74, CDC42EP1, UTRN, DNAJC10, IQGAP2, RALB, IKBKB, CCNT1, CNN2, SEMA4B, IQGAP1, LAMB2, ARMC10, LETM1, PBXIP1, HEXB, RAB9A, TRAJ9, RPS6KA1,
BCL10, CST3, CEP55, NIPSNAP3A, SLC25A5, QSER1, GRPEL1, FAM120A, TPP1, DNAJB12, MED29, MED21, ARHGEF12, VASN, NMRK2, ARPC3, HPSE, LRRC58, ERP44, PLGRKT, GYS1, JAK1, MUL1, HYDIN, BUD13,
ITGB8, MYH11, FIS1, AK9, CD151, TMOD3, COG5, VIL1, DOCK5, CDC42SE1, SUMF1, NLRP2, WDR1, OR7E7P, PPFIBP1, WAC, MAGT1, ATL3, BAG5, MAEA, RIC8A, SURF4, ASCC3, INF2, PPA2,
CD74, KBTBD2, ATF6B, VPS13A, YES1, TACC1, SRGAP1, NFKBIE, S100A11, ARHGAP12, CXCR4, STEAP4, CFAP70, GNAI2, CNNM3, STX17, SUCLG2, AHNAK, PISD, NDUFA1, ACTR2, B4GALNT1
